Simian immunodeficiency virus: curated Gene Ontology annotations
Source: UniProt-GOA
Evidence codes: EXP inferred from experiment

receptor-mediated endocytosis of virus by host cell (biological process, GO:0019065)
- nef (Protein Nef): involved in, EXP PMID:28874665
